Organism: Homo sapiens
Source: Orphanet rare diseases and associated genes

Associated genes (1):
- FANCB (FA complementation group B): disease-causing germline mutation(s) (loss of function), PMID:21910217

Disease: VACTERL with hydrocephalus
A rare multiple congenital anomalies characterized by the association of Vertebral anomalies, Anal atresia, Congenital cardiac disease, Tracheoesophageal fistula, Renal anomalies, and Limb defects (acronym VACTERL) with hydrocephalus. Association with hydrocephalus is relatively rare, may be distinct from VACTERL association in general, and may follow an autosomal recessive pattern of inheritance in some individuals.
Identifier: ORPHA:3412
Parent terms: is a Syndromic anorectal malformation; is a Syndromic rhombencephalosynapsis; is a Multiple congenital anomalies/dysmorphic syndrome-intellectual disability; is a Genetic syndromic rhombencephalosynapsis; is a Genetic multiple congenital anomalies/dysmorphic syndrome-intellectual disability
